Transcription factor: ZNF541 (zinc finger protein 541)
Species: Homo sapiens
Database: ChEA3 tissue library, lymphatic
Content: genes co-expressed with the factor in samples of this tissue

Co-expressed genes (300):
CAPN2, GLIS1, RP11-603B24.2, RPS2P7, SNPH, AC234582.2, POPDC3, ITGA5, GCK, NIBAN2, ALX1, SERPINE1, CCN2, ITGA3, CYTH3, EVA1B, GBX2, YAP1P1, MTND6P3, EIF4A2P3, SHC1, TAF7L, PCDHGA12, IFNE, GPR150,
IRX5, ZNF560, AC002310.11, CTD-3162L10.5, LOXL2, SLC6A15, NEFH, TRNP1, PNMA1, RIN1, CTB-60B18.10, RP11-989E6.13, RTN4, RGMB, POLRMTP1, PHLDA2, HMGA2, ANXA2P1, DIRAS3, FOXL1, RP5-1121H13.1, UCHL1, GIPC1, BMP1, QSOX1,
VIM, POGLUT3, PPIAP9, TMEM181, NCR3LG1, TMEM158, CDKN2A, MARVELD1, TSPAN5, WLS, LMNA, BNC1, NT5E, CGB7, TRAM2, SYDE1, SLC39A13, UBTD1, EVC, PLOD2, RIGI, ZFR2, OASL, CYTL1, LAMB1,
GPC1, VGF, PRNP, AC009299.5, GPX8, LINC02693, FN1, HELZ2, CLIC4, RP11-270L13.1, RAD21L1, ULBP2, BIN1, SLC20A1, IFI6, MEIOB, HSPB1P1, IFIT1, ARL9, RTN4RL1, FRMD6, GALNT10, ECM1, NPTX2, TWIST1,
TMEM59L, POFUT2, AOX1, LHB, SNAP25, IFNWP19, ISG15, SDF4, MATN3, RPSAP52, RPS2P5, FKBP10, ECE1, ANKRD13B, HRH1, LTBP3, RP11-80H5.5, DKK3, DUSP4, FBLIM1, NES, COL25A1, PKD1, BTG4, EN2,
MCMBP, CPA4, MT2A, SLC10A4, BTF3P10, SLC2A4RG, FBN2, CTSB, CCDC85B, IKBIP, LRRIQ1, SLC9A1, PCDHGC5, RP11-79P5.3, STX1A, TLR3, RP11-359E7.3, IGFN1, CLEC11A, NHLRC1, CGB1, RP11-566K11.2, ELOVL3, PLXND1, ITGB5,
CTB-60B18.22, WNT5A, ANXA1, PFN2, RGS20, GPSM1, FTH1P23, TMEM179, GPR156, ANKH, GPRIN1, CDC25B, NKAPL, CTB-60B18.6, EXTL2, TEX15, RPS3AP40, DLX2, A3GALT2, SH3RF3, MYOF, ASAP2, NR2F1, RP11-1085N6.1, TUBB3,
KRTAP2-3, CROCCP1, FGF5, COLGALT1, JOSD1, IFIT3, C8orf48, ARMCX2, FOXC2, GPR62, PARP12, CBARP, CITED2, FAM162B, PLCB3, NLGN2, LLGL1, ZNRF2P1, LY6E, TFPI2, NACAP6, DLX1, RP3-403A15.5, CKAP4, HCG4P3,
FZD2, PIP5K1C, MESP2, AC004870.5, XXBAC-BPG32J3.22, GBX1, TIMP1, GANAB, SLC45A1, MYBL1, VSIG8, RPSAP14, PDLIM4, TIMP2, BRME1, STX2, APLP2, TUBB2A, FAM131B, SAP30, FBLL1, BTBD6, DNAAF9, LGALS3BP, ARAP3,
CAVIN3, NXF3, PROCR, CTC-550B14.1, FIBCD1, CH17-472G23.1, CAVIN1, TGFB1, TNFRSF10B, GSTT2B, MTND4P6, SRPX2, POPDC1, SENP3, CCBE1, TPD52L2, RPL36AP10, GRIN2D, DCBLD2, STT3B, MTCH1, HOXC8, UCN2, HABP4, LRFN4,
TAOK2, CENPB, PLEKHG4, GNA11, F3, DBN1, ANO4, CAV1, PLAT, MEIS3P2, FJX1, CCDC188, DHX33, LRRC8A, NRSN2, TRPC1, GAPDHP67, SLC16A8, RP11-478C6.5, FNDC10, AFAP1, SH3GL1, LTBP1, SH2D5, ARSI,
GBP3, C14orf39, CDKN2B, AGRN, POLR3G, TPT1P7, KIAA1755, DLL3, SLC45A2, UBQLNL, LTK, PPP2CB, PRSS23, TRIM3, NCDN, TPRG1L, LIMA1, HSPA8P6, SMIM45, IL36R, BCL9L, RAB38, CDC42BPB, PVR, RCN3
